GO term: autophagy
Species: Drosophila melanogaster
Database: Gene Ontology annotations
Description: The cellular catabolic process in which cells digest cellular materials, such as organelles and other macromolecular constituents, or non-self materials such as intracellular pathogens. Autophagy serves to provide essential nutrients under conditions of cellular stress; or can remodel intracellular structures during cell differentiation.
Identifier: GO:0006914
Parent terms: is a catabolic process; is a process utilizing autophagic mechanism
Child terms with annotated genes: autophagy of mitochondrion (33); macroautophagy (106); microautophagy (12); autophagy of peroxisome (7); crinophagy (11)
Aspect: biological process
Evidence codes: IBA biological aspect of ancestor; IDA direct assay; IEA electronic annotation; IMP mutant phenotype; ISS sequence or structural similarity; NAS non-traceable author statement

Genes annotated directly (29):
- Vps28 (Vacuolar protein sorting 28): involved in, IMP PMID:17935992
- CG42638 (uncharacterized protein): involved in, IMP PMID:19041749
- Trpml (Transient receptor potential cation channel, mucolipin): involved in, IMP PMID:19041749
- Atg3 (Autophagy-related 3): involved in, IMP PMID:12753924
- hiw (highwire): involved in, IDA PMID:19786572
- Sptz (Spastizin): involved in, IMP PMID:36029068
- Lrrk (Leucine-rich repeat kinase): involved in, IMP PMID:25288684
- Atg4b (Autophagy-related 4b): involved in, ISS PMID:11810238
- Aduk (Another Drosophila Unc-51-like kinase): involved in, IMP PMID:27717182; IEA
- EcR (Ecdysone receptor): involved in, IMP PMID:15296715
- Epg5 (ectopic P-granules autophagy protein 5): involved in, IMP PMID:26917586
- comt (comatose): involved in, IMP PMID:25519897
- sqa (spaghetti-squash activator): involved in, IMP PMID:21169990
- Atg8a (Autophagy-related 8a): involved in, IMP PMID:33249988
- Pi3K92E (Phosphatidylinositol 3-kinase 92E): involved in, IMP PMID:15296715
- Atg12 (Autophagy-related 12): involved in, NAS PMID:20798940; IMP PMID:21169990; IEA
- shrb (shrub): involved in, IMP PMID:17935992
- CG42554 (uncharacterized protein): involved in, IEA; IBA
- Atg7 (Autophagy-related 7): involved in, ISS
- Atg16 (Autophagy-related 16): involved in, NAS PMID:20798940
- Pten (Phosphatase and tensin homolog): involved in, IMP PMID:15296715
- Eip74EF (Ecdysone-induced protein 74EF): involved in, IMP PMID:11262243; IEA
- Atg9 (Autophagy-related 9): involved in, IMP PMID:24268699; IEA
- cac (cacophony): involved in, IMP PMID:25811491
- Atg5 (Autophagy-related 5): involved in, NAS PMID:20798940; IEA; ISS
- Atg6 (Autophagy-related 6): involved in, IMP PMID:23406899; IEA
- br (broad): involved in, IMP PMID:11262243
- Atg17 (Autophagy-related 17): involved in, IMP PMID:23819996
- Ccz1 (Caffeine, calcium, zinc sensitivity 1): involved in, ISS

Genes annotated directly: involved in, IEA (5):
- Atg13 (Autophagy-related 13)
- rudhira (rudhira)
- Atg2 (Autophagy-related 2)
- Atg101 (Autophagy-related 101)
- Atg1 (Autophagy-related 1)

Shown not to apply (1):
- Debcl (Death executioner Bcl-2): involved in, IMP PMID:19088092

Complexes and other annotated entities (1):
- ATG12-ATG5-ATG16 complex: involved in, NAS PMID:20798940

Further genes annotated to more specific terms (88):
park, Vps11, CG12010, TER94, Atg4a, Ubi-p63E, CG32087, car, Rab2, Pink1, Rab7, Ufc1, TP53INP, Rab3GAP1, Trp1, EMC6, Blos1, Atg10, Uba1, Syx13, Vps13D, CG5676, CG12511, Vha100-1, Atg8b,
CG11975, Rack1, SH3PX1, Arl8, Vti1a, Tango5, stas, Rab19, aus, Hsc70-4, lqf, Snap29, bchs, Rab1, atl, Blos2, Atg18b, Svip, EndoA, Plekhm1, Vps13, Sting, mTor, Ykt6, mv,
Rtnl1, Lamp1, Plap, RabX6, zda, Ufm1, Vps16A, Ufl1, Vps15, Cul3, lt, tank, Atg18a, CG13531, Syx17, fab1, Snapin, Rab18, Rab23, bmm, Rab40, CG12084, CG11141, Vamp7, Keap1,
Vps4, Vps25, Uvrag, Nipsnap, dor, stj, Mtch, Atg14, BNIP3, Pi3K59F, Vps39, Rab3-GAP, ref(2)P
